Organism: Candidozyma auris
Source: Gene Ontology annotations
Aspect: molecular function
Evidence codes: IEA electronic annotation

Genes annotated directly: enables, IEA (11):
ERG6 CJI97_005448 B9J08_002381 B9J08_002537 B9J08_002808 B9J08_004975 B9J08_002892 B9J08_005530 B9J08_004976 B9J08_005365 B9J08_003844

Further genes annotated to more specific terms (20):
- B9J08_000352
- B9J08_001451
- B9J08_001879
- B9J08_002508
- B9J08_002973
- B9J08_003116
- B9J08_003485
- B9J08_003890
- B9J08_004323
- B9J08_005069
- CJI97_000822
- CJI97_000838
- CJI97_001416
- CJI97_001859
- CJI97_002053
- CJI97_004863
- CJI97_005564
- DOT1
- SET1
- SET2

GO term: S-adenosylmethionine-dependent methyltransferase activity
Catalysis of the transfer of a methyl group from S-adenosyl-L-methionine to a substrate.
Identifier: GO:0008757
Synonyms: S-adenosyl methionine-dependent methyltransferase activity; SAM-dependent methyltransferase activity
Parent terms: is a methyltransferase activity
Child terms with annotated genes: sterol 24-C-methyltransferase activity (1); protein C-terminal S-isoprenylcysteine carboxyl O-methyltransferase activity (1); rRNA methyltransferase activity (4); S-adenosylmethionine-homocysteine S-methyltransferase activity (2); arginine N-methyltransferase activity (3); lysine N-methyltransferase activity (3); tRNA (guanine) methyltransferase activity (4); tRNA (adenine) methyltransferase activity (1); tRNA (cytidine) methyltransferase activity (2); RNA cap trimethylguanosine synthase activity (1)
